Combined immunodeficiency due to ZAP70 deficiency ORPHA:911
Homo sapiens, Enrichr library Orphanet Augmented 2021

Set type: genes associated with a disease
Resource: http://www.orphadata.org/

Genes (101):
- CD3G (CD3 gamma subunit of T-cell receptor complex)
- TRBV19 (T cell receptor beta variable 19)
- TRDC (T cell receptor delta constant)
- TAGAP (T cell activation RhoGTPase activating protein)
- TRAV19 (T cell receptor alpha variable 19)
- ICOS (inducible T cell costimulator)
- MAP4K1 (mitogen-activated protein kinase kinase kinase kinase 1)
- GZMM (granzyme M)
- TNFSF8 (TNF superfamily member 8)
- ANTXRLP1 (ANTXR like pseudogene 1)
- IL2RB (interleukin 2 receptor subunit beta)
- CD2 (CD2 molecule)
- CST7 (cystatin F)
- TRGV10 (T cell receptor gamma variable 10 (non-functional))
- ARHGAP30 (Rho GTPase activating protein 30)
- PRF1 (perforin 1)
- GIMAP7 (GTPase, IMAP family member 7)
- CTLA4 (cytotoxic T-lymphocyte associated protein 4)
- TRAV4 (T cell receptor alpha variable 4)
- TRBV27 (T cell receptor beta variable 27)
- SEPTIN1 (septin 1)
- PSTPIP1 (proline-serine-threonine phosphatase interacting protein 1)
- TRAV14DV4 (T cell receptor alpha variable 14/delta variable 4)
- TRAF3IP3 (TRAF3 interacting protein 3)
- GIMAP5 (GTPase, IMAP family member 5)
- CTSW (cathepsin W)
- CD6 (CD6 molecule)
- GIMAP1 (GTPase, IMAP family member 1)
- JAML (junction adhesion molecule like)
- CORO1A (coronin 1A)
- GZMB (granzyme B)
- IL18RAP (interleukin 18 receptor accessory protein)
- GPR171 (G protein-coupled receptor 171)
- IKZF1 (IKAROS family zinc finger 1)
- CD3E (CD3 epsilon subunit of T-cell receptor complex)
- TTC24 (tetratricopeptide repeat domain 24)
- NCR3 (natural cytotoxicity triggering receptor 3)
- THEMIS (thymocyte selection associated)
- TRAC (T cell receptor alpha constant)
- KLRB1 (killer cell lectin like receptor B1)
- TRGC2 (T cell receptor gamma constant 2)
- CD8B (CD8 subunit beta)
- GRAP2 (GRB2 related adaptor protein 2)
- ARHGAP9 (Rho GTPase activating protein 9)
- TBC1D10C (TBC1 domain family member 10C)
- GPR174 (G protein-coupled receptor 174)
- CD48 (CD48 molecule)
- DOK2 (docking protein 2)
- BIN2 (bridging integrator 2)
- SIRPG (signal regulatory protein gamma)
- SCML4 (Scm polycomb group protein like 4)
- UBASH3A (ubiquitin associated and SH3 domain containing A)
- CD28 (CD28 molecule)
- GZMA (granzyme A)
- TBX21 (T-box transcription factor 21)
- GZMK (granzyme K)
- NKG7 (natural killer cell granule protein 7)
- NLRC3 (NLR family CARD domain containing 3)
- CD40LG (CD40 ligand)
- CXorf65 (chromosome X open reading frame 65)
- TMC8 (transmembrane channel like 8)
- GNLY (granulysin)
- CD247 (CD247 molecule)
- TIGIT (T cell immunoreceptor with Ig and ITIM domains)
- TRBV18 (T cell receptor beta variable 18)
- TRBC1 (T cell receptor beta constant 1)
- JAK3 (Janus kinase 3)
- SLAMF1 (signaling lymphocytic activation molecule family member 1)
- SLAMF6 (SLAM family member 6)
- MYO1G (myosin IG)
- SASH3 (SAM and SH3 domain containing 3)
- ITGAL (integrin subunit alpha L)
- TRAV17 (T cell receptor alpha variable 17)
- IL2RG (interleukin 2 receptor subunit gamma)
- ACAP1 (ArfGAP with coiled-coil, ankyrin repeat and PH domains 1)
- ZAP70 (zeta chain of T cell receptor associated protein kinase 70)
- ITK (IL2 inducible T cell kinase)
- PTPRCAP (protein tyrosine phosphatase receptor type C associated protein)
- SH2D1A (SH2 domain containing 1A)
- IL16 (interleukin 16)
- S1PR4 (sphingosine-1-phosphate receptor 4)
- CD3D (CD3 delta subunit of T-cell receptor complex)
- TRBV2 (T cell receptor beta variable 2)
- TRAT1 (T cell receptor associated transmembrane adaptor 1)
- CD52 (CD52 molecule)
- PYHIN1 (pyrin and HIN domain family member 1)
- CD5 (CD5 molecule)
- SELL (selectin L)
- ZNF831 (zinc finger protein 831)
- LCK (LCK proto-oncogene, Src family tyrosine kinase)
- TRBC2 (T cell receptor beta constant 2)
- GZMH (granzyme H)
- DPEP2 (dipeptidase 2)
- RASAL3 (RAS protein activator like 3)
- SIT1 (signaling threshold regulating transmembrane adaptor 1)
- CD7 (CD7 molecule)
- P2RY10 (P2Y receptor family member 10)
- CXCR3 (C-X-C motif chemokine receptor 3)
- LTB (lymphotoxin beta)
- CD96 (CD96 molecule)
- SNX20 (sorting nexin 20)
